response to isolation stress
Mus musculus, Gene Ontology annotations

Any process that results in a change in state or activity of a cell or an organism (in terms of movement, secretion, enzyme production, gene expression, etc.) as a result of a lack of contact with other members of the same species.

Identifier: GO:0035900
Synonyms: response to social isolation
Parent terms: is a multicellular organismal response to stress
Aspect: biological process
Evidence codes: IEA electronic annotation

Genes annotated directly (3):
- Ccl2 (C-C motif chemokine ligand 2): involved in, IEA
- Hsp90aa1 (heat shock protein 90, alpha (cytosolic), class A member 1): involved in, IEA
- Sod2 (superoxide dismutase 2, mitochondrial): involved in, IEA
